Organism: Homo sapiens
Source: Enrichr library Tabula Sapiens
Set type: marker genes of a cell type
Resource: https://tabula-sapiens-portal.ds.czbiohub.org/

Genes (100):
- AIF1 (allograft inflammatory factor 1)
- AREG (amphiregulin)
- ATP5F1E (ATP synthase F1 subunit epsilon)
- B2M (beta-2-microglobulin)
- CD74 (CD74 molecule)
- CEBPD (CCAAT enhancer binding protein delta)
- CST3 (cystatin C)
- CTSS (cathepsin S)
- EEF1A1 (eukaryotic translation elongation factor 1 alpha 1)
- EIF1 (eukaryotic translation initiation factor 1)
- FAU (FAU ubiquitin like and ribosomal protein S30 fusion)
- FOS (Fos proto-oncogene, AP-1 transcription factor subunit)
- FTH1 (ferritin heavy chain 1)
- FTL (ferritin light chain)
- GAPDH (glyceraldehyde-3-phosphate dehydrogenase)
- HLA-B (major histocompatibility complex, class I, B)
- HLA-DRA (major histocompatibility complex, class II, DR alpha)
- HSP90AA1 (heat shock protein 90 alpha family class A member 1)
- IL1B (interleukin 1 beta)
- LYZ (lysozyme)
- MT-ATP6 (mitochondrially encoded ATP synthase 6)
- MT-CO1 (mitochondrially encoded cytochrome c oxidase I)
- MT-CO2 (mitochondrially encoded cytochrome c oxidase II)
- MT-CO3 (mitochondrially encoded cytochrome c oxidase III)
- MT-CYB (mitochondrially encoded cytochrome b)
- MT-ND1 (mitochondrially encoded NADH dehydrogenase 1)
- MT-ND2 (mitochondrially encoded NADH dehydrogenase 2)
- MT-ND3 (mitochondrially encoded NADH dehydrogenase 3)
- MT-ND4 (mitochondrially encoded NADH dehydrogenase 4)
- MT-ND5 (mitochondrially encoded NADH dehydrogenase 5)
- NACA (nascent polypeptide associated complex subunit alpha)
- NFKBIA (NFKB inhibitor alpha)
- OAZ1 (ornithine decarboxylase antizyme 1)
- PTMA (prothymosin alpha)
- RACK1 (receptor for activated C kinase 1)
- RPL11 (ribosomal protein L11)
- RPL12 (ribosomal protein L12)
- RPL13A (ribosomal protein L13a)
- RPL15 (ribosomal protein L15)
- RPL18 (ribosomal protein L18)
- RPL18A (ribosomal protein L18a)
- RPL19 (ribosomal protein L19)
- RPL21 (ribosomal protein L21)
- RPL26 (ribosomal protein L26)
- RPL27A (ribosomal protein L27a)
- RPL28 (ribosomal protein L28)
- RPL29 (ribosomal protein L29)
- RPL3 (ribosomal protein L3)
- RPL30 (ribosomal protein L30)
- RPL32 (ribosomal protein L32)
- RPL34 (ribosomal protein L34)
- RPL35A (ribosomal protein L35a)
- RPL37 (ribosomal protein L37)
- RPL37A (ribosomal protein L37a)
- RPL39 (ribosomal protein L39)
- RPL41 (ribosomal protein L41)
- RPL6 (ribosomal protein L6)
- RPL7A (ribosomal protein L7a)
- RPL8 (ribosomal protein L8)
- RPL9 (ribosomal protein L9)
- RPLP1 (ribosomal protein lateral stalk subunit P1)
- RPLP2 (ribosomal protein lateral stalk subunit P2)
- RPS11 (ribosomal protein S11)
- RPS13 (ribosomal protein S13)
- RPS14 (ribosomal protein S14)
- RPS15 (ribosomal protein S15)
- RPS15A (ribosomal protein S15a)
- RPS16 (ribosomal protein S16)
- RPS18 (ribosomal protein S18)
- RPS19 (ribosomal protein S19)
- RPS2 (ribosomal protein S2)
- RPS20 (ribosomal protein S20)
- RPS21 (ribosomal protein S21)
- RPS23 (ribosomal protein S23)
- RPS24 (ribosomal protein S24)
- RPS27 (ribosomal protein S27)
- RPS27A (ribosomal protein S27a)
- RPS28 (ribosomal protein S28)
- RPS29 (ribosomal protein S29)
- RPS3 (ribosomal protein S3)
- RPS3A (ribosomal protein S3A)
- RPS4X (ribosomal protein S4 X-linked)
- RPS6 (ribosomal protein S6)
- RPS7 (ribosomal protein S7)
- RPS8 (ribosomal protein S8)
- RPS9 (ribosomal protein S9)
- S100A4 (S100 calcium binding protein A4)
- S100A6 (S100 calcium binding protein A6)
- S100A8 (S100 calcium binding protein A8)
- S100A9 (S100 calcium binding protein A9)
- SH3BGRL3 (SH3 domain binding glutamate rich protein like 3)
- SRGN (serglycin)
- THBS1 (thrombospondin 1)
- TMSB10 (thymosin beta 10)
- TMSB4X (thymosin beta 4 X-linked)
- TPT1 (tumor protein, translationally-controlled 1)
- TXNIP (thioredoxin interacting protein)
- TYROBP (transmembrane immune signaling adaptor TYROBP)
- UBA52 (ubiquitin A-52 residue ribosomal protein fusion product 1)
- VIM (vimentin)

Set: Lymph Node-intermediate Monocyte
